Organism: Homo sapiens
Source: Human Phenotype Ontology gene annotations

Genes with this phenotype in their diseases (1):
- CD40LG (CD40 ligand): hyper-IgM syndrome type 1 (OMIM:308230, 3/5)

Phenotype: Enteroviral encephalitis
Inflammation of the brain related to infection by an enterovirus.
Identifier: HP:0034285
Parent terms: is a Viral encephalitis
